Relations of Homo sapiens ST13 in curated interaction databases, through Pathway Commons

ST13 interacts with ACBD5 (BioGRID) [PMID 34079125]; ACTN4 (BioGRID) [PMID 35831314]; ADCK2 (IntAct/BioGRID) [PMID 32707033]; ADGRG2 (HPRD) [PMID 15174051]; ADRA1B (HPRD) [PMID 15174051]; AGA (HPRD) [PMID 15174051]; AHSG (HPRD) [PMID 15174051]; AKAP1 (BioGRID) [PMID 34079125]; ALB (IntAct/BioGRID/HPRD) [PMID 15174051]; AMPD3 (HPRD) [PMID 15174051]; AP1M1 (HPRD) [PMID 15174051]; AP4E1 (HPRD) [PMID 15174051]; APOA1 (HPRD) [PMID 15174051]; APOA2 (HPRD) [PMID 15174051]; APOA4 (HPRD) [PMID 15174051]; APOC1 (HPRD) [PMID 15174051]; APOC2 (HPRD) [PMID 15174051]; APOC3 (HPRD) [PMID 15174051]; APOE (IntAct/BioGRID/HPRD) [PMID 15174051, 21163940]; ARHGAP39 (BioGRID) [PMID 32203420]; ASF1A (BIND/BioGRID/HPRD) [PMID 15664198, 35831314]; ASF1B (BioGRID) [PMID 35831314]; ATF1 (BioGRID) [PMID 25192599]; ATG13 (BioGRID) [PMID 35271311]; ATM (HPRD) [PMID 15174051].
ST13 interacts with ATXN2 (BioGRID) [PMID 29395067]; BAG1 (IntAct) [PMID 11741305]; BAG3 (BioGRID) [PMID 23824909]; BAP1 (BioGRID) [PMID 35446349]; BBC3 (HPRD) [PMID 15174051]; BIRC3 (BioGRID) [PMID 30948266]; CABLES1 (HPRD) [PMID 15174051]; CAMTA1 (HPRD) [PMID 15174051]; CBX1 (BioGRID) [PMID 35271311]; CCND2 (BioGRID) [PMID 27371349]; CCNF (BioGRID) [PMID 36114006]; CD101 (IntAct/BioGRID/HPRD) [PMID 16169070]; CD209 (IntAct) [PMID 32814053]; CDC42 (IntAct/BioGRID) [PMID 20936779]; CDC45 (HPRD) [PMID 15174051]; CDCP1 (HPRD) [PMID 15174051]; CDK2 (BioGRID) [PMID 21319273]; CEP44 (HPRD) [PMID 15174051]; CFB (HPRD) [PMID 15174051]; CFD (HPRD) [PMID 15174051]; CFH (HPRD) [PMID 15174051]; CFL2 (BioGRID) [PMID 26344197]; CFTR (IntAct) [PMID 36012204]; CHAF1B (BioGRID) [PMID 35831314]; CHEK2 (BioGRID) [PMID 35831314].
ST13 interacts with CHKB (HPRD) [PMID 15174051]; CLCA2 (HPRD) [PMID 15174051]; CLIC1 (BioGRID) [PMID 26344197]; CLIC4 (BioGRID) [PMID 26344197]; CLTC (BioGRID) [PMID 35831314]; CNOT1 (HPRD) [PMID 15174051]; CPNE1 (BioGRID) [PMID 22939629]; CPSF6 (BioGRID) [PMID 35831314]; CRB1 (HPRD) [PMID 15174051]; CROT (HPRD) [PMID 15174051]; CSAG1 (IntAct) [PMID 32761762]; CSAG2 (IntAct) [PMID 32761762]; CSAG3 (IntAct) [PMID 32761762]; CST3 (HPRD) [PMID 15174051]; CTRC (BioGRID) [PMID 11687574]; CTSL (HPRD) [PMID 15174051]; CUL2 (BioGRID) [PMID 22863883]; CUL4A (BioGRID) [PMID 36688959]; CXCR2 (BioGRID/HPRD) [PMID 11751889]; CXCR4 (BioGRID) [PMID 11751889]; DAPK1 (BioGRID) [PMID 17324930]; DCAF11 (BioGRID) [PMID 37689310]; DCD (HPRD) [PMID 15174051]; DERL1 (HPRD) [PMID 15174051]; DET1 (BioGRID) [PMID 37689310].
ST13 interacts with DGKG (HPRD) [PMID 15174051]; DHFR2 (BioGRID) [PMID 34079125]; DICER1 (HPRD) [PMID 15174051]; DMD (HPRD) [PMID 15174051]; DNAJA1 (BioGRID) [PMID 33957083]; DNAJB12 (BioGRID) [PMID 33957083]; DNAJB14 (BioGRID) [PMID 33957083]; DNAJB4 (BioGRID) [PMID 33957083]; DNAJC5 (BioGRID) [PMID 33957083]; DNAJC5B (BioGRID) [PMID 33957083]; DNAJC7 (BioGRID) [PMID 33957083, 35271311]; DPYSL3 (BioGRID) [PMID 22863883]; DSTN (BioGRID) [PMID 26344197]; DYRK4 (IntAct/BioGRID) [PMID 32707033]; EIF4G1 (BioGRID) [PMID 35831314]; ELAVL1 (BioGRID) [PMID 19322201]; ELOB (BioGRID) [PMID 35831314]; EMC9 (BioGRID) [PMID 35271311]; ENTR1 (BioGRID) [PMID 29395067]; F2 (BioGRID/HPRD) [PMID 11687574, 15174051]; F7 (HPRD) [PMID 15174051]; FAF1 (BioGRID) [PMID 28443643]; FBXW5 (BioGRID) [PMID 37689310]; FGA (HPRD) [PMID 15174051]; FHIP2B (IntAct) [PMID 34882091].
ST13 interacts with FN1 (IntAct/BioGRID/HPRD) [PMID 15174051, 19738201]; FUS (BioGRID) [PMID 25192599]; FZR1 (BioGRID) [PMID 33306668]; GABARAPL2 (IntAct) [PMID 17353931]; GABBR1 (HPRD) [PMID 15174051]; GARIN5B (HPRD) [PMID 15174051]; GCN1 (HPRD) [PMID 15174051]; GFAP (HPRD) [PMID 15174051]; GJC2 (HPRD) [PMID 15174051]; GNS (BioGRID) [PMID 35831314]; GRAP2 (HPRD) [PMID 15174051]; GRIK1 (IntAct) [PMID 35914814]; GSN (HPRD) [PMID 15174051]; HAT1 (BioGRID) [PMID 35831314]; HEATR3 (BioGRID) [PMID 26344197]; HEXIM1 (BioGRID) [PMID 29845934]; HIF1AN (IntAct/BioGRID) [PMID 24981860]; HNF4A (BIND) [PMID 14988562]; HP (HPRD) [PMID 15174051]; HPX (HPRD) [PMID 15174051]; HSP90AA1 (IntAct/BioGRID/HPRD) [PMID 9452498, 10642522, 19875381, 22504172]; HSPA1A (IntAct/BioGRID/HPRD) [PMID 8887650, 23414517, 32687490, 33957083]; HSPA1B (IntAct/BioGRID/HPRD) [PMID 8887650, 23414517, 32687490, 33957083]; HSPA1L (BioGRID) [PMID 33957083]; HSPA2 (BioGRID) [PMID 33957083].
ST13 interacts with HSPA4 (BioGRID) [PMID 10642522, 27708256]; HSPA7 (BioGRID) [PMID 8887650, 23414517, 32687490, 33957083]; HSPA8 (BioGRID) [PMID 11093761, 11687574, 25036637, 25864199, 27708256, 32687490]; HTT (IntAct/BioGRID) [PMID 25959826, 32814053]; IFITM3 (IntAct/BioGRID) [PMID 30833792]; IGDCC4 (HPRD) [PMID 15174051]; IGHG1 (HPRD) [PMID 15174051]; IGKC (HPRD) [PMID 15174051]; IKBKE (IntAct) [PMID 17353931]; IPO9 (BioGRID) [PMID 35831314]; IRAK1 (BioGRID) [PMID 15647277]; ITGA2 (HPRD) [PMID 15174051]; ITGB5 (HPRD) [PMID 15174051]; ITIH1 (HPRD) [PMID 15174051]; JARID2 (HPRD) [PMID 15174051]; JUN (IntAct) [PMID 25609649]; JUP (BioGRID) [PMID 22863883]; KCNMA1 (HPRD) [PMID 15174051]; KIF5B (BioGRID) [PMID 35831314]; KLC1 (BioGRID) [PMID 35831314]; KLC2 (BioGRID) [PMID 35831314]; KLK3 (HPRD) [PMID 15174051]; KRT1 (HPRD) [PMID 15174051]; KRT10 (HPRD) [PMID 15174051]; KRT13 (HPRD) [PMID 15174051].
ST13 interacts with KRT14 (HPRD) [PMID 15174051]; KRT16 (HPRD) [PMID 15174051]; KRT5 (HPRD) [PMID 15174051]; KRT6A (HPRD) [PMID 15174051]; KRT6B (HPRD) [PMID 15174051]; KRT9 (HPRD) [PMID 15174051]; LAMTOR1 (BioGRID) [PMID 34079125]; LARP1 (BioGRID) [PMID 35831314]; LAT (HPRD) [PMID 15174051]; LCK (BioGRID) [PMID 34079125]; LDB3 (HPRD) [PMID 15174051]; LGALS9 (BioGRID) [PMID 31995728]; LMAN1 (BioGRID) [PMID 34079125]; LRRK2 (IntAct) [PMID 31046837]; MACF1 (BioGRID) [PMID 35831314]; MAP2K7 (IntAct/BioGRID) [PMID 32707033]; MAP3K3 (IntAct) [PMID 14743216]; MAPK15 (IntAct/BioGRID) [PMID 32707033]; MAPT (IntAct) [PMID 26269332, 35063084]; MAX (BIND) [PMID 12808131]; MFN2 (BioGRID) [PMID 32877691]; MIA2 (HPRD) [PMID 15174051]; MOB3C (BioGRID) [PMID 37536630]; MSH2 (BioGRID) [PMID 22863883]; MTCH1 (BioGRID) [PMID 32877691].
ST13 interacts with MTCH2 (BioGRID) [PMID 32877691]; MYL4 (HPRD) [PMID 15174051]; MYLK4 (IntAct/BioGRID) [PMID 32707033]; NASP (BioGRID) [PMID 35831314]; NCAPH (BioGRID) [PMID 35271311]; NCOA3 (HPRD) [PMID 15174051]; NELL2 (BioGRID) [PMID 33961781]; NLRC4 (HPRD) [PMID 15174051]; NME2 (IntAct) [PMID 17353931]; NOS3 (IntAct/BioGRID) [PMID 21163940]; NPHS1 (HPRD) [PMID 15174051]; NR2C2 (BioGRID) [PMID 30463901]; NRBP1 (BioGRID) [PMID 35831314]; NTRK1 (BioGRID) [PMID 25921289]; OBSL1 (HPRD) [PMID 15174051]; OGA (BioGRID) [PMID 35831314]; OGT (BioGRID) [PMID 32994395]; OLFM2 (IntAct/BioGRID) [PMID 16169070]; OR2T6 (HPRD) [PMID 15174051]; OR3A2 (HPRD) [PMID 15174051]; OR8D2 (HPRD) [PMID 15174051]; OTUD4 (BioGRID) [PMID 29395067]; PABPN1 (BioGRID) [PMID 26414348]; PACSIN2 (BioGRID) [PMID 26344197]; PACSIN3 (BioGRID) [PMID 26344197].
ST13 interacts with PALB2 (HPRD) [PMID 15174051]; PBK (BioGRID) [PMID 35831314]; PCBD1 (IntAct) [PMID 20195357]; PCDH1 (HPRD) [PMID 15174051]; PCED1B (HPRD) [PMID 15174051]; PDE4B (HPRD) [PMID 15174051]; PDLIM5 (BioGRID) [PMID 35831314]; PDZD8 (BioGRID) [PMID 35271311]; PDZRN4 (HPRD) [PMID 15174051]; PEG3 (HPRD) [PMID 15174051]; PF4V1 (HPRD) [PMID 15174051]; PINK1 (BioGRID) [PMID 31300519]; PINX1 (IntAct) [PMID 17353931]; PIP4K2C (BioGRID) [PMID 35831314]; PLA2G4F (HPRD) [PMID 15174051]; PLAG1 (HPRD) [PMID 15174051]; PLD5 (BioGRID) [PMID 35007762]; POU6F2 (HPRD) [PMID 15174051]; PPBP (HPRD) [PMID 15174051]; PPFIA1 (BioGRID) [PMID 35831314]; PPIH (BioGRID) [PMID 35831314]; PPP1CA (BioGRID) [PMID 35831314]; PPP1CB (BioGRID) [PMID 35831314]; PRDM1 (IntAct/BioGRID) [PMID 24981860]; PRG4 (HPRD) [PMID 15174051].
ST13 interacts with PRKAB1 (IntAct) [PMID 17353931]; PRKACG (IntAct/BioGRID) [PMID 32707033]; PRKN (BioGRID) [PMID 35256949, 35509820]; PRSS3 (HPRD) [PMID 15174051]; PSEN1 (IntAct/BioGRID) [PMID 21163940]; PSMD3 (BioGRID) [PMID 35831314]; PTGER4 (IntAct/BioGRID) [PMID 28298427]; QTRT2 (HPRD) [PMID 15174051]; RANBP2 (HPRD) [PMID 15174051]; RANBP3 (HPRD) [PMID 15174051]; RBFOX2 (BioGRID) [PMID 34133714]; RBMX (BioGRID) [PMID 35831314]; RESF1 (HPRD) [PMID 15174051]; RICTOR (BioGRID) [PMID 35973513]; RIGI (BioGRID) [PMID 32513696]; RIPK4 (IntAct/BioGRID) [PMID 32707033]; RLF (HPRD) [PMID 15174051]; RNH1 (BioGRID) [PMID 35831314]; RPAP3 (BioGRID) [PMID 35831314]; RPS10 (BioGRID) [PMID 35831314]; RRAGC (BioGRID) [PMID 35831314]; RYK (BioGRID) [PMID 21875946]; RYR2 (HPRD) [PMID 15174051]; SACS (HPRD) [PMID 15174051]; SCAF1 (HPRD) [PMID 15174051].
ST13 interacts with SCN5A (HPRD) [PMID 15174051]; SEC61B (HPRD) [PMID 15174051]; SEMA6C (HPRD) [PMID 15174051]; SERPING1 (HPRD) [PMID 15174051]; SETX (HPRD) [PMID 15174051]; SFN (BioGRID) [PMID 35831314]; SGK3 (IntAct/BioGRID) [PMID 32707033]; SGO2 (HPRD) [PMID 15174051]; SGTA (BioGRID) [PMID 35543156]; SH3BP5 (HPRD) [PMID 15174051]; SLA2 (HPRD) [PMID 15174051]; SLC16A11 (IntAct) [PMID 28666119]; SLC1A5 (HPRD) [PMID 15174051]; SLC25A13 (HPRD) [PMID 15174051]; SLC9A8 (HPRD) [PMID 15174051]; SLK (BioGRID) [PMID 35831314]; SMAD2 (BIND/IntAct/BioGRID/HPRD) [PMID 15231748]; SMURF1 (BIND) [PMID 15820682]; SORBS3 (HPRD) [PMID 15174051]; SPAST (HPRD) [PMID 15174051]; SPATA31A7 (HPRD) [PMID 15174051]; SRSF8 (BioGRID) [PMID 34133714]; STIP1 (BioGRID) [PMID 33239621]; SUB1 (BioGRID) [PMID 26344197]; SWSAP1 (IntAct) [PMID 31665741].
ST13 interacts with TDRD3 (BioGRID) [PMID 29395067]; THRAP3 (HPRD) [PMID 15174051]; TIAM1 (HPRD) [PMID 15174051]; TLN2 (HPRD) [PMID 15174051]; TMEM115 (HPRD) [PMID 15174051]; TNF (IntAct) [PMID 20195357]; TNFRSF14 (IntAct) [PMID 17353931]; TRAF6 (IntAct) [PMID 17353931]; TRAPPC11 (HPRD) [PMID 15174051]; TRIM33 (BioGRID) [PMID 35831314]; TRIM67 (BioGRID) [PMID 36215168]; TSC22D1 (HPRD) [PMID 15174051]; TSN (BioGRID) [PMID 35831314]; TSSK1B (IntAct/BioGRID) [PMID 32707033]; TTN (HPRD) [PMID 15174051]; TTPAL (HPRD) [PMID 15174051]; TTR (IntAct/BioGRID/HPRD) [PMID 15174051, 21900206]; U2AF2 (BioGRID) [PMID 26641092]; UBQLN2 (BioGRID) [PMID 30442662, 33277362]; USP7 (BioGRID) [PMID 35831314]; UTRN (BioGRID) [PMID 35831314]; VAV2 (IntAct/BioGRID) [PMID 18654987]; VCP (BioGRID) [PMID 23383273]; VIM (BioGRID) [PMID 35831314]; WASL (BioGRID) [PMID 35831314].
ST13 interacts with WSB2 (BioGRID) [PMID 37689310]; XRCC6 (BioGRID) [PMID 22863883, 30585729]; YWHAB (BioGRID) [PMID 35831314]; YWHAG (BioGRID) [PMID 35831314]; ZNF232 (HPRD) [PMID 15174051]; ZNF263 (HPRD) [PMID 16169070]; ZNF292 (HPRD) [PMID 15174051]; ZRANB1 (BioGRID) [PMID 35944360].
ST13 is in a complex with ASF1A (CORUM) [PMID 15664198]; ASF1B (CORUM) [PMID 15664198]; CHAF1B (CORUM) [PMID 15664198]; CHEK2 (CORUM) [PMID 15664198]; H3C1 (CORUM) [PMID 15664198]; H3C10 (CORUM) [PMID 15664198]; H3C11 (CORUM) [PMID 15664198]; H3C12 (CORUM) [PMID 15664198]; H3C2 (CORUM) [PMID 15664198]; H3C3 (CORUM) [PMID 15664198]; H3C4 (CORUM) [PMID 15664198]; H3C6 (CORUM) [PMID 15664198]; H3C7 (CORUM) [PMID 15664198]; H3C8 (CORUM) [PMID 15664198]; NASP (CORUM) [PMID 15664198].